Pathway: Vitamin D metabolism and pathway
Species: Homo sapiens
Database: PANTHER Pathway, Enrichment Map gene sets
Identifier: P04396

Genes (5):
VDR, GC, F13B, RXRA, RARA
